# choline deficiency disease

Organism: Homo sapiens
Source: Harmonizome dataset DISEASES Text-mining Gene-Disease Association Evidence Scores
Set type: disease
Association: gene-disease associations from automated text-mining of biomedical literature
Measurement: association by text-mining

Genes (83):
PEMT SLC44A1 CHDH ETNK1 UGT3A2 BHMT UGT2A1 UGT2A3 UGT3A1 CDKN3 PCYT2 PAQR7 CES3 UGT2B28 SLC44A2 LPCAT3 LPCAT2 SHMT1 UGT2B11 UGT2B10 CSN1S1 UGT2B15 CHKA UGT2B4 DNMT3L
UGT2B17 UGT1A10 UGT1A8 UGT1A5 UGT1A4 DNMT1 UGT1A7 UGT1A9 MTHFD1 SUV39H1 MTR UGT2B7 CDKN1B CAMK2B UGT1A6 IGF2 PTGIS TTPA ACHE ALOX12 UGT1A1 CNOT2 GCGR FOXA1 NCR3
CBS FGF21 UGT1A3 SLC10A1 CAMK2G CASP3 OTC IGF2R DNMT3B MTHFR ADIPOR2 LIPE TNFRSF10B PPARA ADIPOR1 PLA2G1B SLC5A7 APOB GOT2 ABCC1 CALB1 PSEN2 TP53 GSTA3 GSTA2
CYP2B6 GSTA4 GSTA1 PAX3 MLX FHIT PARP1 TGFB1
